Factor: Chuk (conserved helix-loop-helix ubiquitous kinase)
Species: Mus musculus
Database: ChIP-Atlas target genes
Method: ChIP-seq peaks within 1 kb of the transcription start site, averaged over public experiments; at most 1,000 genes are listed

Genes ranked by mean peak score (21):
Ilf2, H4c8, Fanci, Tas2r134, Trim29, Oasl1, Asmt, Crebzf, Vmn2r4, Agbl5, Ctnna3, Tpcn2, Mettl14, Gpr141, Adam5, Cxcl5, Nfkbia, Sfi1, Erdr1x, Eif4ebp2, Serpinb5
